Organism: Homo sapiens
Source: MSigDB 2026.2.Hs, BioCarta pathways

Members (12):
- APLP1 (amyloid beta precursor like protein 1)
- BCL2 (BCL2 apoptosis regulator)
- DNAJB1 (DnaJ heat shock protein family (Hsp40) member B1)
- DNAJB6 (DnaJ heat shock protein family (Hsp40) member B6)
- GFAP (glial fibrillary acidic protein)
- HSPA5 (heat shock protein family A (Hsp70) member 5)
- LAMA1 (laminin subunit alpha 1)
- LAMB1 (laminin subunit beta 1)
- LAMC1 (laminin subunit gamma 1)
- NFE2L2 (NFE2 like bZIP transcription factor 2)
- PRNP (prion protein (Kanno blood group))
- RPSA (ribosomal protein SA)

Set: BIOCARTA_PRION_PATHWAY
Prion Pathway
